lipoprotein particle binding
Bos taurus, Gene Ontology annotations

Binding to a lipoprotein particle. A lipoprotein particle, also known as a lipoprotein, is a clathrate complex consisting of a lipid enwrapped in a protein host without covalent binding in such a way that the complex has a hydrophilic outer surface consisting of all the protein and the polar ends of any phospholipids.

Identifier: GO:0071813
Synonyms: plasma lipoprotein particle binding
Parent terms: is a protein-lipid complex binding
Child terms with annotated genes: high-density lipoprotein particle binding (3); low-density lipoprotein particle binding (11); very-low-density lipoprotein particle binding (1)
Aspect: molecular function
Evidence codes: IBA biological aspect of ancestor; IEA electronic annotation; ISS sequence or structural similarity

Genes annotated directly (4):
- APOA1 (apolipoprotein A1): enables, IEA
- APOE (apolipoprotein E): enables, IEA
- LDLR (low density lipoprotein receptor): enables, IBA
- LPL (lipoprotein lipase): enables, ISS

Further genes annotated to more specific terms (12):
- STAB1 (stabilin 1)
- SCARF1 (scavenger receptor class F member 1)
- CD36 (CD36 molecule (CD36 blood group))
- VLDLR (very low density lipoprotein receptor)
- STAB2 (stabilin 2)
- THBS1 (thrombospondin 1)
- APOA2 (apolipoprotein A2)
- SORL1 (sortilin related receptor 1)
- C7H19orf67 (chromosome 7 C19orf67 homolog)
- COLEC12 (collectin subfamily member 12)
- SCARB1 (scavenger receptor class B member 1)
- LOC518526 (CD36 molecule (thrombospondin receptor))
